GO term: positive regulation of nuclear receptor-mediated glucocorticoid signaling pathway
Species: Rattus norvegicus
Database: Gene Ontology annotations
Description: Any process that activates or increases the frequency, rate or extent of nuclear receptor-mediated glucocorticoid signaling pathway.
Identifier: GO:2000324
Synonyms: positive regulation of glucocorticoid receptor signaling pathway; positive regulation of glucocorticoid receptor signalling pathway
Parent terms: is a positive regulation of intracellular steroid hormone receptor signaling pathway; is a regulation of nuclear receptor-mediated glucocorticoid signaling pathway
Regulates: positively regulates nuclear receptor-mediated glucocorticoid signaling pathway
Aspect: biological process
Evidence codes: IDA direct assay; IGI genetic interaction; IMP mutant phenotype; ISO sequence orthology

Genes annotated directly (8):
- Bdnf (brain-derived neurotrophic factor): acts upstream of or within, IDA PMID:23878391
- Lmo1 (LIM domain only 1): involved in, ISO
- Lmo3 (LIM domain only 3): involved in, ISO
- Ncoa2 (nuclear receptor coactivator 2): involved in, IMP PMID:17481888
- Nr3c1 (nuclear receptor subfamily 3, group C, member 1): involved in, IDA PMID:22001115
- Ntrk2 (neurotrophic receptor tyrosine kinase 2): acts upstream of or within, IGI with Bdnf PMID:23878391
- Ppp5c (protein phosphatase 5, catalytic subunit): involved in, IMP PMID:8943293
- Psmc3ip (PSMC3 interacting protein): involved in, IDA PMID:11739747
